fzd5
Homo sapiens, Harmonizome dataset GeneRIF Biological Term Annotations

frizzled class receptor 5. Members of the 'frizzled' gene family encode 7-transmembrane domain proteins that are receptors for Wnt signaling proteins. The FZD5 protein is believed to be the receptor for the Wnt5A ligand. [provided by RefSeq, Jul 2008] (NCBI Entrez Gene Database, 7855)

Set type: biological term
Association: gene-biological term associations from literature-supported statements describing functions of genes
Measurement: association by literature curation

Genes (9):
- DVL1P1 (dishevelled segment polarity protein 1 pseudogene 1)
- FZD5 (frizzled class receptor 5)
- POU2F1 (POU class 2 homeobox 1)
- WNT5A (Wnt family member 5A)
- GCM1 (GCM transcription factor 1)
- DKK1 (dickkopf Wnt signaling pathway inhibitor 1)
- SCYL2 (SCY1 like pseudokinase 2)
- DVL3 (dishevelled segment polarity protein 3)
- POU5F1 (POU class 5 homeobox 1)
